Organism: Homo sapiens
Source: Harmonizome dataset GeneRIF Biological Term Annotations
Set type: biological term
Association: gene-biological term associations from literature-supported statements describing functions of genes
Measurement: association by literature curation

Genes (4):
KLK3, MIR100, MIR99A, MIR99B

Gene set: smarcd1
SWI/SNF related, matrix associated, actin dependent regulator of chromatin, subfamily d, member 1. The protein encoded by this gene is a member of the SWI/SNF family of proteins, whose members display helicase and ATPase activities and which are thought to regulate transcription of certain genes by altering the chromatin structure around those genes. The encoded protein is part of the large ATP-dependent chromatin remodeling complex SNF/SWI and has sequence similarity to the yeast Swp73 protein. Two transcript variants encoding different isoforms have been found for this gene. [provided by RefSeq, Jul 2008] (NCBI Entrez Gene Database, 6602)
